# ganglion

Organism: Homo sapiens
Source: TISSUES (Jensen lab), knowledge channel; confidence from 1 to 5
Aspect: BrendaTissueOBO

A group of nerve cell bodies located outside the central nervous system. The term is occasionally applied to certain nuclear groups within the brain or spinal cord, such as the basal ganglia.

Genes annotated directly: confidence 4, UniProtKB-RC (882):
H3C7, ZNG1B, METTL24, MAMLD1, FN1, FUT8, PELI3, LEF1, SHPK, CA10, AKAIN1, SYT3, BMPR2, NAP1L6P, AGBL4, NEGR1, RAP2C, MTURN, GOLT1B, RAB6B, NARS1, SH3D19, DNALI1, HSPA13, CADM4,
RGS19, ZNF354B, PTER, APBB1, PHIP, GPR183, RNF208, EMC1, ZMYND11, ATIC, PDE4C, IL34, FYRD1, PHC3, RBM26, EHHADH, BEST1, RLBP1, PON2, INTS3, TESPA1, MYCT1, CORO2B, ARPP21, PWWP3B,
WDR36, PABPC5, ZNF662, BTBD7, CCAR2, GON4L, TSPYL2, WWTR1, TMEFF1, AFTPH, MRTFB, MOSPD2, HACE1, SDHC, SCN3B, STYK1, KIF22, H2BC18, TLK1, TIGD6, ACSF2, CCNL2, UBE2E1, MPDZ, SAMD9L,
AGPAT5, ANO10, HS6ST2, GPBP1, CARM1, DEPDC4, SETX, NEK4, SMARCE1, SMOX, SETD3, ITIH5, ABCB8, NKPD1, DRD2, ASPHD2, CHID1, RHPN2, SLC25A23, STK25, LRRC7, CAP2, ENTPD6, SLC37A3, AFDN,
CYB561, EML2, PCDH19, HOXA10, SLC14A1, CKB, ZNF34, NDUFS3, SLC35E3, NIPA1, DEAF1, AIFM3, HSP90AB1, PMS2, SEC22C, GSS, KIF19, SQSTM1, ROM1, NEMP1, RAP2A, KAZN, PHLPP2, DVL1, ADGRA2,
UBE2F, TMEM47, TENM2, RUFY2, WNT4, LYPD6, SLC17A7, RSPO3, PRKAR1B, NAPB, NDNF, ITGA6, S1PR3, ELP3, PTGS1, HAX1, TARDBP, ZNF439, RGPD8, PGPEP1, PKIB, B3GALT2, BCLAF3, EIF2AK1, SCN11A,
SRPRA, ADGRV1, RANBP9, TUSC2, KLHL9, LPCAT1, ULK3, FAM234B, LRRN3, PIGT, Q2LD45_HUMAN, TOB1, GARNL3, ZMYND8, FLYWCH1, SEPTIN3, SCN10A, CRELD1, DDX23, FAM234A, VPS8, PI4KA, ZFP82, NQO1, MSL3,
EXOG, MFRP, ANKRD34A, LRP2BP, H3C11, SLC22A1, C1orf35, RGS3, CYP46A1, CENPN, LHFPL5, METTL18, THEMIS, MAPRE2, CDK5RAP2, SYT5, RRM2B, COPZ1, TDRD7, KALRN, MC4R, TDRD5, ASIC2, NLK, PTPDC1,
SUMO1, ANKRD28, MAPK9, STUM, GSKIP, HDAC10, RRAGD, GPR155, FRA10AC1, COQ6, SGIP1, ASIC1, SNN, NWD1, GALNT17, TMIE, IFRD1, H3C1, CWF19L1, KCNC2, FARS2, PHACTR1, RMDN3, MBP, ZNF195,
OPRD1, RNF170, PREX1, RPS6KC1, TNS3, GM2A, GABRA2, ETV3L, ALDH6A1, GOT2, CRTC1, SPOCK2, ARL8A, COPB1, MRAP2, PAQR6, HSPBP1, MAP1S, ZNF611, TMX1, NDUFS1, RGL2, SIRT5, GLTP, RHOT1,
PLCD3, C14orf132, CACNG4, NRCAM, MAP9, OAT, TAF11, BCORL1, PHYHIPL, TIMM44, HTR6, RBM4B, SEPTIN2, CADM2, USP43, SH3BP5L, SLC39A12, FMNL2, DDX41, EPOR, HPGDS, RPN1, IFT22, CALB1, ZNF620,
SCN9A, RICTOR, FOXRED1, SLCO1C1, ZNF710, CADPS, PCDH9, BRINP3, ZNF649, ACTR3B, RNF13, OPCML, TMEM255A, USP16, EFS, ANAPC4, HTR3A, S1PR1, PKD1L2, RERG, KLK7, TACO1, SUN1, DNAH6, DDX17,
AZIN2, ZNF180, SLC12A1, MKKS, ZBTB33, OLA1, GBGT1, SLC22A15, PSMD10, CCDC77, PSMC6, E5RGE8_HUMAN, GPI, CX3CR1, CAMKK1, SIRPB1, ELP5, CAMKK2, TAF13, RAP1B, RAB5A, RAB2B, NGLY1, CAMTA2, SLC4A10,
SG223_HUMAN, MLANA, IFNGR1, GRID1, P2RY13, ZSCAN18, PLPPR3, KCTD1, MYO16, TMTC3, CLK1, SARAF, SLC3A1, CHRNA6, SLC7A10, ZNF618, TNFAIP1, SMN1, RAB4A, JAKMIP1, EVI2A, PTGES3, FOXJ3, PSD2, ENTREP2,
ALDH1L1, TOR1A, THY1, ABLIM2, ELOVL7, NUP93, ARHGAP21, DBNDD1, SYBU, E7EPS1_HUMAN, RXRA, PPP3CA, CSTPP1, DNM1L, JMY, ZNF839, LINC03122, AP1S1, KCNAB2, TMEM41B, MYBBP1A, CCDC88A, TMEM220, ARPP19, DHX29,
GTPBP10, NYAP1, MLH1, BASP1, UBE4B, HOXD1, GNA14, ATP10B, GALNT11, MIB1, ATP5MC3, LSM1, CHMP3, ARHGEF7, H3C12, TMED10, TRAF1, BTD, RUNDC3A, CPEB4, STXBP6, CDC50A, NDRG2, MAP7, FOLH1,
CLEC18A, TMEM222, ARHGEF28, PNPLA5, PPM1F, ATP6V1B2, I3L0M8_HUMAN, NELL1, EGLN1, KIF1B, PRAF2, RAD52, SUSD1, STIM2, RALB, H3C3, SEMA4F, ATXN7L3, IFIT5, USP54, USP12, PDE8B, CFLAR, TMEM128, CHRNA7,
SPIDR, LINGO1, VPS37C, LHX6, STMN4, NME9, NFIB, PIEZO2, DMTN, HMBOX1, ANKS1B, KIF6, CDIP1, TAFA2, NECAB2, PLCD1, FRAS1, CALD1, RPF1, SLC18A2, SVOP, KIAA0319L, LAMP5, LMBR1, MPP1,
ARHGAP44, CFC1, OMA1, NUDT12, GFRA1, NEIL2, FAM171B, SLF1, KRABD1, PDIA6, USP34, ENO2, BCAS1, CLNS1A, ALDH4A1, ANXA6, SNAP25, TP53BP2, MRPL11, PLD6, TMEM185B, UFL1, SLC16A4, MTMR7, SASS6,
HAUS8, CCN3, ABHD5, FRMPD4, RBP7, RBM25, CPE, SHISA5, CHN2, RGS18, DOP1A, TANGO2, KIF13B, NOVA1, YIPF1, LRRC70, DYNLT3, WWC3, CCDC3, HLA-B, NFIC, AIF1L, FXYD6, RAB24, OTUD6B,
CD164, NSD2, DGKH, TYW1, KITLG, ASMT, IMP4, MAP1LC3A, RAPGEF4, SLC4A8, PNKD, PEG3, UBP1, DKFZP761J1410, KCTD13, MTHFD1, ZDHHC8, ECEL1, CLIC6, NUDT3, LSR, RNF111, MPP2, TAFA5, PDP1,
COMMD1, NFASC, DPF1, ALDH7A1, RPS6KA5, DPYSL5, ADCY2, NR2E1, SMC6, SERPINI1, MITD1, SYT11, C2CD4C, CALCR, SIAE, CELF6, AIDA, ITM2C, PLEKHB1, SPRY2, PHF24, ZNF664, SERINC1, CSAD, RBBP6,
KCNIP3, SMOC1, DAOA, ARHGAP36, RNF20, SPOCK3, KIF1A, GDPD2, PPME1, SLC60A1, TMEM132C, SESN2, STOX1, TRMT10B, HMGN4, CLU, MAP7D1, RAB27B, TMEM214, PYCR3, SLCO2B1, JMJD1C, CAPZA2, DDB1, RALYL,
PPM1K, CCSER2, E9PPC7_HUMAN, FDFT1, ETV4, NCOA7, EXTL2, PRDM10, BLMH, ADCY3, PRICKLE4, ZNF133, SETDB2, WFS1, CNN3, SHISA6, KCNE4, MTMR9, GNG7, H3C4, CYB5D2, UBQLN2, LGI3, MDH1, TUBA8,
ICE1, CFC1B, PIAS1, C1QTNF3, SCG2, MTRF1, CRHR2, SLC26A4, HAP1, CFAP52, STKLD1, RAB14, PCSK2, PDPR, PTPRR, MRPL10, LCP1, GAP43, HTT, CHIC1, ARNT2, ATP13A4, DCLK2, BLTP2, NCS1,
EMX2, SLC6A12, SNTG1, VWA8, UNC5B, SPP1, FRMPD2, NELL2, SEL1L3, UBE2A, CHP2, EPB41L1, GNPDA2, TFE3, PI4K2A, TIPE3, DNAAF4, ZNF329, OTUD5, SMN2, ARHGEF33, ZNF442, PAPLN, PPIH, HS3ST5,
MRFAP1, GK5, ABCF3, CNNM3, KLF10, MTHFR, KLC4, MAPKAP1, KDSR, FRMD4A, RFC5, LZTS2, KCNH6, VEZT, YAF2, YWHAE, THAP10, LRRC4B, FAAP20, BUD13, DCTN6, CD99L2, NRIP2, L3MBTL2, PHF6,
WTAP, TSC2, DRC8, RGS14, PLS3, H3C10, CACNB4, PNPLA8, PARS2, ARFGAP2, ATXN10, SHOC2, STRIP1, PIP4P1, PDYN, ATP8A2, BTBD10, BTN2A2, SYT1, SCP2, NDEL1, SLC2A3, FDXR, PPFIA2, TAX1BP1,
SYVN1, ANGPT2, TVP23A, RSL1D1, BAIAP3, CHCHD7, DAPK1, GABRG1, PACSIN1, PPP4R3B, VMA22, ZNF658, PUM1, SGSM3, ING2, CCT2, ZNF721, H3C2, TSPAN14, TPK1, NDRG4, USP39, HS6ST3, TRPV1, ZNF600,
LANCL3, RCVRN, CYCS, GSDME, TAFA1, PCNX4, AMZ2, DNAJA1, ACOT7, ABCG4, ZSCAN1, MAD1L1, RNF207, MAP3K5, ATOSB, TRPM3, BRSK2, ZNF138, MAT2B, SPHKAP, NIM1K, TSNAX, RTP5, FYTTD1, CUL9,
MBD6, CHRNB3, CINP, EIF3F, ZDHHC9, GPR85, UQCRC1, BRF2, CNTN1, GEM, IPO9, ACAT2, EVL, MAPK10, HYDIN, KCTD18, FLI1, GSTM5, DNAAF1, UPK3B, RASGEF1A, PDE4DIP, PARP9, GFRA3, S100A1,
EXT2, PEX5L, DRD5, COX10, SOX14, CES5A, H3C8, WNT10B, QTRT1, PEX10, H3C6, EPHA4, UBE2G1, PRCC, HEBP1, ZC3H12B, SLC30A8, REM1, ZNF584, NEUROD6, CPT1C, DDOST, PLEKHA5, DNAJA2, DNER,
LRTM2, MTCH2, TLE5, PLLP, HADHA, ZNF506, NOTO, LHFPL6, TMEM130, JAZF1, ATOH8, KCNMA1, MYO18A, GAL3ST4, PCCB, SNRPF, SYP, LPAR6, PTPN5, SEPTIN4, ZCCHC9, GJB1, HEATR5B, ZMIZ2, MEF2A,
ADAR, DNAJC24, ATP6V1A, CANT1, CFAP91, TMEM108, TMEM165, NXPE3, AKAP8L, HPCAL4, NT5DC1, TRH, FOXP2, ATP13A2, BEGAIN, MCAT, PHF2, SLC25A12, PPIA, SDHA, TNRC6B, MFSD8, SRSF2, IWS1, MON2,
TMEM132D, HARS1, PRPF40B, PRMT9, LMO3, GTF3C3, AAGAB, LRRC4C, LMCD1, UTP11, CYFIP2, TBC1D2, SLC25A29, GMFB, NTRK2, LMBRD1, NOL9, MAML2, SCAMP5, KLF4, GAPT, PAK6, WEE1, VASP, SPIN1,
OPALIN, HECTD2, EHD3, PLEKHH1, LOXL1, ARL13B, TTC8

Identifier: BTO:0000497
Parent terms: part of nervous system
Child terms with annotated genes: basal ganglion (867); peripheral ganglion (15); spinal ganglion (15); sympathetic ganglion (1)
